# GAND syndrome

Organism: Rattus norvegicus
Source: Rat Genome Database disease ontology annotations
Evidence codes: ISO sequence orthology; ISS sequence or structural similarity

An autosomal dominant intellectual developmental disorder that is characterized by global developmental delay apparent from infancy, with motor delay and moderate to severely impaired intellectual development and that has material basis in an autosomal dominant mutation of the GATAD2B gene on chromosome 1q21.3.

Genes annotated directly (1):
- Gatad2b (GATA zinc finger domain containing 2B): ISO from OMIM; ISO from ClinVar PMID:11756549; ISS from MouseDO

Identifier: DOID:0070048
Synonyms: autosomal dominant intellectual developmental disorder 18; autosomal dominant mental retardation 18; autosomal dominant non-syndromic intellectual disability 18; GAND; MRD18; SEVERE INTELLECTUAL DISABILITY-POOR LANGUAGE-STRABISMUS-GRIMACING FACE-LONG FINGERS SYNDROME
Parent terms: is a autosomal dominant intellectual developmental disorder
